Relations of Homo sapiens CA6 in MSigDB transcription factor motif sets, through Pathway Commons

CA6 has its expression controlled by IL10; PAX2; TGIF1.